MLXIPL (MLX interacting protein like)
Homo sapiens, ChEA3 tissue library, hematopoietic

Content: genes co-expressed with the factor in samples of this tissue

Co-expressed genes (300):
GABRB3 LRRC74B MRO KCNE4 TCF23 RIC3 ZNF843 HTN3 ZNF225 RP11-52B19.8 TARS2P1 RP5-827A12.2 VN1R32P MOGAT3 ZSWIM7 HMGB1P9 GGT6 CA6 CPT1C AC073065.3 NPFFR1 PIGR SLC28A2 PLA2G4C PDE4C
PRKN GTF2IRD1 HAP1 SULT2A1 ZNF713 RIDA YWHAQP5 IQANK1 SSTR2 HNRNPA1P62 KCNK3 TSPAN10 SAMD5 CCDC27 HAMP DRAXIN CHST6 FAM227A RP5-961K14.2 POPDC1 PRR19 RP11-617J18.1 KCTD19 MYH7B SCIN
P2RX5-TAX1BP3 CFAP251 USHBP1 OLFML2A Z97634.3 CCDC40 RP11-15G8.1 ADAM29 DGKH TMEM191C SLC29A4 CFAP74 AC016712.1 RP11-382D8.5 CNKSR3 ERN2 DACT3 FER1L4 ATP6V0D2 SYNPO2L CA5A LGI1 SCRG1 PLPP2 RP13-130D24.1
PRELP PKD2L2 GPR83 TLCD2 RIMS2 PRR27 ZNF382 ZBP1 SLC1A6 METTL21EP DMWD KLHL36 TFAP4 GLB1L3 MOBP TSLIG3C SLC1A2 CHST5 MYO15A PROSER3 PGBD5 SCN3B STMND1 CTRC RGPD5
MAS1 ZNF716 SHISA2 SRGAP3 SLC7A14 KLC3 FBLIM1 BMPR1A WTIP PPP1R13L BSND BNIP3P37 FFAR2 CTC-543D15.1 ZDHHC15 OPA3 RNF207 GREB1 DENND2A CCDC38 RP11-231P20.2 LHFPL5 CCDC198 EFCAB12 VSTM4
ONECUT3 NOS2P3 TACC2 ADAMTS4 SACK1F CFAP221 GTF2IRD2 SLC47A1 TNNT2 NANOGNB ANKRD62 ACBD7 SLC7A9 IL17RD LLNLF-187D8.1 ZNF774 ZNF969P RPLP0P2 OSTM1 TTC16 TRPV3 CLCN2 MCMDC2 HMGB1P39 TRMT10B
OTUD6A MACROD2 IGSF1 SH2D3A TOR1AIP2 A1BG MRPS17P1 KIR3DX1 RBFOX3 SLC30A2 ASB18 DNAL1 SLITRK2 AL049794.1 TYRO3 FLT3LG DNAJC22 RP1-34L19.1 FBXW10 FBXO48 ZNF483 TMC7 MTND4P30 HES2 RERG
UQCRHL AC005281.1 F2RL3 SCNN1A TMEM130 EML1 AC110926.4 STRA6 CATSPERG XKR4 SLC16A10 PTPN3 TCTN1 ZNF793 PCDHA5 C1orf56 CELA2A ZFP14 ZNF19 TMEM52B RP11-23E10.4 ZNF70 KSR2 RND2 AC009967.3
PCDHB1 SPATA17 MKRN9P RP11-339B9.1 RP11-229P13.2 GIPR RP11-44F14.1 GALNT16 PCDHGA8 RP13-198D9.4 CYP3A43 RPS3AP26 GHR C2orf92 FBXO27 NANOGP1 RP1-296G17.3 PTK6 PCDHGA1 LRMDA FGD5P1 ATCAY PRSS27 RPL7P9 EPHA1
ARHGEF4 RBM22P2 MANSC1 LCTL WDR93 PPP1CB AP4S1 CYP17A1 FER1L5 SVOP ITIH5 MARVELD3 SYP RP11-266L9.1 NANOG SLC52A1 ARPIN LRRC74BNL ZBTB8B RPS3AP5 MAPT RPL7P23 MAST1 CDON ZNF493
LRRC36 RP11-58E21.1 OTUD7B TUBD1 CPAMD8 FITM2 BNIP3P28 LASP1NB CHRNB4 RP11-820K3.3 CATSPERB BMP7 RP11-77H9.1 DENND2C CFTR RAB36 TNIP3 LEP ZNF385C HERC2P8 SH2D6 CYP1A2 NDE1P2 FARP1 TIPE1
FUT2 RGS9 WTAP CAMK2B FGFR2 GRAMD2A RPL15P3 C3orf70 DNAJC18 GALR1 MOCS3 SPIRE2 FRMPD1 SLC6A4 SLC51A PLXDC1 APOC1P1 ZFP42 SHISAL2A PBOV1 COLEC12 DTNA DISP2 TTLL9 ZDHHC8BP
